Bloch-Sulzberger syndrome
Danio rerio, Alliance of Genome Resources disease annotations

A genodermatosis occurring mostly in females and characterized by skin changes in three phases - vesiculobullous, verrucous papillomatous, and macular melanodermic. Hyperpigmentation is bizarre and irregular. Sixty percent of patients have abnormalities of eyes, teeth, central nervous system, and skin appendages.

Identifier: DOID:12305
Synonyms: Bloch-Siemens-Sulzberger syndrome; Bloch-Siemens syndrome; incontinentia pigmenti; incontinentia pigmenti, familial male-lethal type; Incontinentia pigmenti syndrome; incontinentia pigmenti, type II
Parent terms: is a pigmentation disease; is a Skin Abnormalities; is a Genetic Skin Diseases; is a Multiple Abnormalities
Evidence codes: IEA electronic annotation

Associated genes (2):
- ikbkg (inhibitor of nuclear factor kappa B kinase regulatory subunit gamma): implicated via orthology, IEA based on IKBKG (Hsa), Ikbkg (Mmu)
- nsdhl (NAD(P) dependent 3-beta-hydroxysteroid dehydrogenase NSDHL): implicated via orthology, IEA based on Nsdhl (Mmu)
